# fluoxetine

Organism: Homo sapiens
Source: DSigDB
Evidence: ChEMBL activity

Targets (3):
- CYP2D6 (cytochrome P450 family 2 subfamily D member 6 (gene/pseudogene))
- DRD1 (dopamine receptor D1): Potency 11220.2 nM
- CYP1A2 (cytochrome P450 family 1 subfamily A member 2)
